# protein phosphatase type 1 complex (GO:0000164)

Organism: Mus musculus
Source: miEAA, GO Annotations indirect mature

microRNAs (20):
- mmu-miR-106b-5p
- mmu-miR-669d-5p
- mmu-miR-874-3p
- mmu-miR-324-3p
- mmu-miR-1199-5p
- mmu-miR-125b-5p
- mmu-miR-362-5p
- mmu-miR-291b-3p
- mmu-miR-664-3p
- mmu-miR-181a-5p
- mmu-miR-20b-5p
- mmu-miR-93-5p
- mmu-miR-3082-5p
- mmu-miR-124-3p
- mmu-miR-106a-5p
- mmu-miR-301b-3p
- mmu-miR-20a-5p
- mmu-miR-17-5p
- mmu-miR-125a-5p
- mmu-miR-574-5p
